Organism: Homo sapiens
Source: DrugCentral

Targets (14):
- HTR2A (5-hydroxytryptamine receptor 2A): pKi 6.74; gpcr
- HTR3A (5-hydroxytryptamine receptor 3A): antagonist; mechanism of action; pKi 8.432; ion channel
- HTR1A (5-hydroxytryptamine receptor 1A): agonist; mechanism of action; pKi 7.824; gpcr
- HRH1 (histamine receptor H1): pKi 6.74; gpcr
- HTR1B (5-hydroxytryptamine receptor 1B): agonist; mechanism of action; pKi 7.481; gpcr
- HTR6 (5-hydroxytryptamine receptor 6): pKi 6.48; gpcr
- HTR5A (5-hydroxytryptamine receptor 5A): pKi 6.66; gpcr
- SLC6A4 (solute carrier family 6 member 4): inhibitor; mechanism of action; pKi 8.796; transporter
- HTR7 (5-hydroxytryptamine receptor 7): antagonist; mechanism of action; pKi 7.721; gpcr
- HTR1D (5-hydroxytryptamine receptor 1D): antagonist; mechanism of action; pKi 7.268; gpcr
- HRH2 (histamine receptor H2): pKi 6.74; gpcr
- ADRB2 (adrenoceptor beta 2): pKi 6.25; gpcr
- ADRB1 (adrenoceptor beta 1): pKi 7.34; gpcr
- HTR2C (5-hydroxytryptamine receptor 2C): pKi 6.74; gpcr

Compound: vortioxetine
